GMIP (Homo sapiens): relations recorded in MSigDB transcription factor motif sets

GMIP has its expression controlled by ELF1; ELK1; LEF1; MYOD1; PAX4; SP1; TFAP2C.